ALS2-related motor neuron disease
Homo sapiens, GenCC gene-disease validity submissions

Identifier: MONDO:0100227

Genes (1):
- ALS2 (alsin Rho guanine nucleotide exchange factor ALS2): definitive (autosomal recessive, ClinGen) PMID:11586298 PMID:12837691; strong (autosomal recessive, PanelApp Australia) PMID:11586298 PMID:16240357
